Organism: Mus musculus
Source: miEAA, miRWalk GO mature

microRNAs (3):
mmu-miR-30e-5p, mmu-miR-541-5p, mmu-miR-7b-5p

microRNA set: GO0004614 phosphoglucomutase activity
